Organism: Saccharomyces cerevisiae S288C
Source: Alliance of Genome Resources disease annotations
Evidence codes: IEA electronic annotation

Associated genes (3):
- GPX1 (glutathione peroxidase GPX1): implicated via orthology, IEA based on GPX4 (Hsa)
- GPX2 (glutathione peroxidase GPX2): implicated via orthology, IEA based on GPX4 (Hsa)
- HYR1 (peroxiredoxin HYR1): implicated via orthology, IEA based on GPX4 (Hsa)

Disease: spondylometaphyseal dysplasia Sedaghatian type
A spondylometaphyseal dysplasia characterized by neonatal lethality, severe metaphyseal chondrodysplasia with mild limb shortening, platyspondyly, delayed epiphyseal ossification, irregular iliac crests, pulmonary hemorrhage, severe hypotonia and cardiorespiratory problems that has material basis in homozygous or compound heterozygous mutation in the GPX4 gene on chromosome 19p13.3.
Identifier: DOID:0112298
Synonyms: Lethal Metaphyseal Dysplasia; Metaphyseal Chondrodysplasia, Congenital Lethal; Sedaghatian Chondrodysplasia; SMDS
Parent terms: is a autosomal recessive disease; is a spondylometaphyseal dysplasia
